Organism: Homo sapiens
Source: Harmonizome dataset GO Biological Process Annotations 2023
Set type: biological process
Association: gene-biological process associations from curated gene annotations
Measurement: association by literature curation

Genes (10):
- CHMP1A (charged multivesicular body protein 1A)
- CHMP1B (charged multivesicular body protein 1B)
- CHMP2A (charged multivesicular body protein 2A)
- CHMP2B (charged multivesicular body protein 2B)
- CHMP3 (charged multivesicular body protein 3)
- CHMP4A (charged multivesicular body protein 4A)
- CHMP4C (charged multivesicular body protein 4C)
- CHMP5 (charged multivesicular body protein 5)
- CHMP6 (charged multivesicular body protein 6)
- CHMP7 (charged multivesicular body protein 7)

Gene list: multivesicular body-lysosome fusion
Link: http://amigo.geneontology.org/amigo/term/GO_0061763
